Organism: Mus musculus
Source: Enrichr library ESCAPE
Set type: gene sets from embryonic stem cell studies: binding targets, perturbation responses, interactions and screen hits
Resource: http://www.maayanlab.net/ESCAPE/

Genes (1071):
1700010I14Rik, 2210408I21Rik, 40969, 41162, 41163, 4921524J17Rik, 4921536K21Rik, 5031410I06Rik, 9430015G10Rik, A1bg, A730055C05RIK, Aadat, Abcc2, Abcd4, Abcf2, Abhd8, Abi2, Ablim1, Abtb3, Acaca, Acacb, Acan, Ackr1, Acsl5, Acss1,
Adam12, Adam19, Adamts2, Adamts6, Add3, Adgrd1, Adgre5, Adgrl2, Adk, Aebp2, Agr3, Ahi1, AI595366, AI851790, AK122525, AK220484, Ak5, Akt2, Aldh1b1, Alk, Alkbh8, Ammecr1, Amph, Ank1, Ankar,
Ankle2, Ankrd12, Ankrd13a, Anp32a, Anxa10, Ap2m1, Ap2s1, Ap4e1, Apbb1ip, Aplf, Apob, Apobec1, Appl2, Arg1, Arhgap17, Arhgap10, Arhgef1, Arhgef10, Arhgef3, Arid5b, Arl4a, Arl4c, Armc2, Arsk, Asap1,
Asph, Astn2, Atad5, Atf5, Atg2a, Atg5, Atoh7, Atp2a2, Atxn10, AU024582, Auts2, Aven, AW413431, Axin2, Azi2, B3GNT1, B3gnt7, B4galt1, Bace2, Bag1, Baiap2, Banp, Barhl2, Barx2, Bbs9,
BC009118, BC013481, BC022593, BC027231, BC031353, BC031853, BC031901, BC037393, BC038822, BC043118, BC048355, BC051244, BC055004, Bcor, Bdkrb2, Bhlhb9, Bmi1, Bmp4, Brme1, Bsnd, Btbd9, Btg1, Btnl7-ps, Bub3, C130023O10Rik,
C1qtnf1, C1qtnf3, C2cd5, C80913, Cabin1, Cacna1c, Cacna1s, Cacybp, Cadps, Calcoco1, Camkmt, Camta1, Capn15, Casz1, Catsperb, Cavin1, Cbfa2t2, Cby2, Ccdc141, Ccdc85a, Ccnc, Ccnd2, Ccnl1, Ccp110, Cd209a,
Cd244a, Cd33, Cd86, Cd9, Cdh12, Cdh4, Cdk14, Cdk5rap2, Cdkn2aip, Cdyl, Celsr1, Cep112, Cfap299, Cfap418, Cfap61, Chchd3, Chd1, Chd2, Chic2, Chl1, Chmp4b, Chn2, Chrdl1, Chst10, Chst15,
Chst3, Ciita, Cldn34b4, Clec16a, Clpb, Clstn2, Cltc, Clybl, Cngb3, Cnot2, Cnot6, Cnot8, Cnpy1, Cnr1, Cntn1, Cobl, Coch, Col13a1, Col14a1, Col16a1, Col18a1, Col23a1, Col4a6, Cops5, Corin,
Cpne8, Creb5, Crebl2, Crh, Crkl, Crygf, Crygn, Crygs, Csgalnact1, Csmd3, Csnk1a1, Cspg5, Csrnp1, Ctbp2, Ctdp1, Ctf1, Ctif, Ctla4, Ctnna1, Ctps1, Ctu1, Cyb561d2, Cyp4f15, Cyria, D11BWG0517E,
D330037H05RIK, Daam1, Dact1, Dad1, Dagla, Dcstamp, Ddit4, Ddx23, Ddx47, Defb33, Dennd2c, Desi2, Dffa, Dguok, Dhx58, Diaph1, Diaph3, Dip2c, Dis3, Dkk1, Dlg4, Dlgap2, Dlgap3, Dlgap4, Dmrt1,
Dnaja2, Dnajc1, Dnajc18, Dnase1, Dnmt3a, Dnmt3b, Dock1, Dock2, Dok5, Dpep3, Dpm1, Dppa3, Dpy19l1, Dr1, Dstyk, Dtd1, Dtnb, Dtwd1, Dtwd2, Dync1i2, Ebf1, Echdc2, Edem3, Edil3, Eea1,
Efcab11, Efcab3, Efr3a, EG545391, Egf, Egr2, Ehmt1, Eif1ad7, Eif4a2, Eif4ebp1, Elavl2, Elovl6, Elp6, Eml6, Emp1, Enah, Eomes, Epb41l3, Epc1, Ephb1, Ephb4, Eps15l1, Eps8, Erbb4, Ermp1,
Etfbkmt, Ets1, Exd1, Exoc5, Ext1, Ezh2, F830045P16Rik, Fahd1, Fam110c, Fam124b, Fam13c, Fam186a, Fam53a, Fam78b, Fam91a1, Fancl, Far1, Fars2, Farsa, Fastkd1, Fat1, Fblim1, Fbxl19, Fbxo22, Fbxo27,
Fbxo47, Fbxo8, Fer, Fgfr2, Fgr, Fhdc1, Fhl4, Fig4, Filip1l, Fli1, Flrt2, Flt1, Foxn3, Foxo1, Foxp4, Frem2, Frmd4a, Frmpd1, Fryl, Frzb, Fstl5, Fto, Fubp3, Fyco1, Fzd2,
Fzd8, Galnt10, Galnt14, Galnt7, Galntl6, Galr1, Gan, Gata3, Gbe1, Gcnt1, Gdf6, Gfm1, Gfus, Ggps1, Ggta1, Ghr, Gja1, Glcci1, Gldc, Gli2, Glis2, Glis3, Glrp1, Gm1527, Gm1968,
Gm4861, Gm5113, Gm5124, Gm5627, Gm5797, Gm6034, Gm829, Gm833, Gmpr2, Gng10, Got2, Gpbp1, Gpc4, Gpc6, Gpr151, Gpr83, Gramd2b, Grhl2, Grsf1, Gse1, Gsk3a, Gspt1, Gsx2, Gtf2a1, Gtf2h4,
Gtpbp2, Gypa, Gzmk, H2ac22, H2al2a, Hace1, Hacl2, Hand1, Has3, Haus8, Hcfc1r1, Hdac9, Heg1, Hepacam, Hesx1, Hhip, Hk1, Hmgxb4, Hnf4a, Cpd, Homer3, Hoxb1, Hoxb13, Hps3, Hrh4,
Hsd17b3, HSP110, Hsp90b1, Hspb8, Hunk, Dap, Ice2, Id2, Ifitm2, Ifrd2, Ift122, Ift22, Ift74, Igfbp7, Il6st, Immp2l, Ina, Ing2, Inpp4b, Inpp5a, Rif1, Ints14, Ints9, Invs, Ipmk,
Iqgap1, Irag1, Ireb2, Irx6, Isx, Itga1, Itga9, Itpr2, Itprid1, Iyd, Izumo1, Jade1, Jarid2, Josd2, Kank2, Katnal2, Kbtbd7, Kcna2, Kcna3, Kcnh1, Kcnh5, Kcnh8, Kcnip4, Kcnj9, Kcnk13,
Kctd15, Kctd3, Khdrbs1, Kif21a, Kit, Kiz, Klf2, Klf4, Klf5, Klf7, Klf9, Klhdc7a, Klhl28, Krtap13-1, Large1, Larp7, Lars2, Ldoc1, Lef1, Lefty1, Lemd1, Lgi1, LHFP, Lhx6, Lifr,
Lin7c, Lipc, Litaf, Lmx1b, Lnpep, LOC195531, LOC244556, LOC432436, LOC432825, LOC434197, LOC544988, LOC545007, LOC545861, LOC547323, LOC621818, Loxl1, Lrba, Lrfn2, Lrig1, Lrig2, Lrp2, Lrrc20, Lta4h, Ltbp1, Ltn1,
Ly86, Lyzl1, Lztfl1, M6pr, Macroh2a1, Mad1l1, Maf1, Magi1, Magi2, Map1b, Map4k3, Mapk10, Mapkbp1, Mapre2, Max, Mbip, Mcf2l, Mcl1, Mcm2, Mcm5, Mdc1, Mdm2, Med12, Med17, Meltf,
Metrnl, Mettl17, Mfsd6, Mid1, Mllt6, Mmachc, Mmadhc, Mmp2, Mob3b, Morc1, Mrpl34, Mrpl39, Msl1, Msra, Mstn, Mta3, Mtf2, Mtmr12, Mtmr3, Mtss1, Mtx2, Mybl2, Mycn, Myo10, Myo1b,
Myo3b, Myo9b, Myof, Myrfl, Naa38, Nabp1, Nacc2, Nbr1, Ncam1, Ncln, Ncoa1, Ncoa3, Ncoa7, Ndc1, Ndufs5, Nedd1, Nedd4l, Negr1, Neil3, Nelfa, Nf2, Nfatc4, Nrf1, Nfib, Nicn1,
Nkx2-1, Nkx6-1, Nlrp1c-ps, Nlrp4f, Myc, Nop14, Nos1ap, Npas3, Npepl1, Npffr2, Nphp3, Npl, Nr1d1, Nr2e1, Nr2f2, Nr2f6, Nr5a2, Nsmce2, Nt5dc3, Nt5e, Ntn1, Ntrk2, Nuak1, Nubpl, Nucb2,
Nudcd1, Nudt13, Nudt21, Nufip2, Nup42, Nup88, Nus1, Nutf2, Nxnl2, Oasl1, Oat, Odf1, ODZ3, Olfm1, Opa1, Oprd1, Or10ab4, Or10k2, Id3, Or1m1, Or2aa1, Or2h2c, Or2m12, Or2z9, Or5b21,
Or7g18, Ormdl3, Osbpl5, Osm, OTTMUSG00000010673, Otud5, Otx2, Ovol1, Pafah2, Pakap, Palld, Pappa, Paqr8, Parvg, Patj, Pax6, Pcca, Pcdh15, Pcdh7, Pcdh9, Pcdhac1, Pcmtd1, Pdcd6ip, Pde1a, Pde3a,
Pde4d, Pde6d, Pde7a, Pde7b, Pdia5, Pdia6, Pdzd2, Peg12, Peg3, Pemt, Pex11g, Pgk1, Phb1, Phc1, Phf12, Phkg2, Pigk, Pigm, Pink1, Pip5k1a, Pipox, Pirt, Pitrm1, Pja1, Plcb1,
Plcg2, Plcl2, Pld1, Plekha4, Plekha6, Plekhh2, Plpp4, Plxdc1, Plxdc2, Pms1, Pnp, Pnpla6, Pnpla7, Polq, Polr3b, Polr3k, Postn, Pou4f1, Pou5f1, Ppargc1a, Pphln1, Ppm1a, Ppm1f, Ppp1r9a, Ppp2r5b,
Ppp2r5e, Ppp6c, Pprc1, Prcc, Prdm1, Prdm10, Prdm14, Prdm16, Prdm5, Prep, Mbp, Prkar2a, Prkcb, Prkd1, Prkg1, Prrc2a, Prss54, Ptch1, Ptger2, Ptgr3, Pth1r, Ptpn3, Lars1, Ptprg, Ptprt,
Pum3, PUNC, Pxk, Qrfpr, Qtman, Rab10, Rab12, Rab29, Rab39b, Rab6a, Rabac1, Rad23b, Raf1, Ralgapa1, Ralgps2, Ranbp10, Rap1b, Rap1gap2, Raph1, Rasef, Rasip1, Rassf10, Rbfox1, Rbpj, Rdx,
Reep3, Reln, Rfc3, Rffl, Rfx3, Rfx4, Rgma, Rgs1, Rhcg, Rhpn2, Rims1, Rims2, Rin2, Rnd3, Rnf150, Rnf152, Rnf220, RP23-423L11.5, Rpgrip1l, Rpl11, Rpl14, Rpl18, Rpl41, Rpn2, Rps24,
Rps6ka1, Rptor, Rpusd4, Rrs1, Rsph3b, Rspo3, Rtn4ip1, Runx1t1, Rxra, Rybp, S100a8, Sae1, Sall1, Sall4, Samt3, Sars1, Sash1, Saxo6, Scarb2, Scg3, Scgb2b26, Scmh1, Scn3a, Scn5a, Scn8a,
Scnn1g, Scoc, Tdh, Sec61b, Sec63, Sema5b, Sema6a, Senp6, Sepsecs, Serinc3, Serping1, Sertad2, Sertad4, Sesn2, Setd6, Sez6l, Sap130, Sfi1, Sfmbt2, Sfxn3, Sgk1, Sh3pxd2b, Shisa2, Shisa6, Siah1a,
Sipa1l2, Sipa1l3, Sirt1, Sis, Sit1, Skap1, Ski, Skor2, Skp2, Slc12a3, Slc12a4, Slc1a3, Slc25a16, Slc25a24, Slc25a40, Slc28a1, Slc35a3, Slc35b4, Slc35f4, Slc38a2, Slc39a14, Slc44a3, Slc5a4b, Slc6a15, Slc7a7,
Slc8a3, Slc9a9, Smarca5, Smcr8, Smoc2, Smpdl3b, Smyd2, Snca, Snrnp48, Snx10, Snx17, Snx19, Snx27, Sostdc1, Sox4, Sox5, Sox6, Sox9, Sp140l2, Sp8, Spag16, Spag17, Spata9, Specc1, Speer4d,
SPIN, Spire1, Spmap2l, Spmip9, Spock1, Spred1, Sptbn1, Sqor, Srp9, Srrm4, Ssh3, St3gal2, St6galnac3, St8sia1, Stard13, Stau1, Stc2, Stim1, Stk31, Stk32b, Stk38, Stmnd1, Strip2, Stxbp4, Sulf1,
Sulf2, Sult2a2, Sumo3, Susd6, Sva, Svil, Syt3, Syt7, Tafa4, Tas2r134, Tbc1d1, Tcea1, Tceanc2, Tcf21, Tcp11l2, Tedc1, Tenm4, Terf2, Tex21, Tex29, Tfap2a, Tfap2c, Thap11, Thap12, Thbs2,
Thsd4, Thsd7b, Timm13, Timm22, Tle3, Tlk1, Tll1, Tmeff1, Tmem100, Tmem106b, Tmem115, Tmem130, Tmem132d, Tmem161b, Tmem19, Tmem232, Tmem245, Tmem43, Tmem51, Tmem9, Tmtc1, Tnfaip8, Tnfrsf19, Tnpo2, Tnpo3,
Tor3a, Tox, Tox3, Tpd52, Tpk1, Tram2, Trappc6b, Trappc9, Trh, Tril, Trim36, Trio, Trmt5, Trp53bp1, Trpm3, Trrap, Tsnaxip1, Tsx, Ttc29, Ttll8, Twf2, Txnl1, Tyro3, Ugt1a1, Ulk1,
Unc13c, Unk, Upk1a, Usp48, Usp5, Utrn, Uts2r, Vangl1, Vcan, Vcpip1, Vmn2r117, Vmn2r19, Vmn2r74, Vmn2r9, Vps35l, Vstm4, Vti1a, Vwa3b, Wapl, Washc5, Wnt16, Wnt8a, X99384, Xrcc2, Xrn2,
Ybx3, Yes1, Yipf5, Ypel2, Ypel3, Zbtb44, Zbtb45, Zbtb7b, Zcrb1, Zdhhc14, Zdhhc2, Zeb2, Zfp267, Zfp385b, Zfp42, Zfp423, Zfp428, Zfp521, Zfp560, Zfp566, Zfp608, Zfp609, Zfp619, Zfp677, Zfp687,
Zfp688, Zfp704, Zfp706, Zfp72, Zfp827, Zfp84, Zfp90, Zfp979, Zfyve1, Zfyve19, Zhx2, Zic3, Zic5, Zmat5, Znrf1, Znrf2, Zranb2, Zranb3, Zscan22, Zswim4, Zwilch

Set: CHiP TBX3-20139965
Study: PMID:20139965
